GO term: cellular response to glucoside
Species: Mus musculus
Database: Gene Ontology annotations
Description: Any process that results in a change in state or activity of a cell (in terms of movement, secretion, enzyme production, gene expression, etc.) as a result of a glucoside stimulus.
Identifier: GO:1904632
Synonyms: cellular response to glucosides
Parent terms: is a cellular response to oxygen-containing compound; is a response to glucoside
Aspect: biological process
Evidence codes: ISO sequence orthology

Genes annotated directly (1):
- Nfkb1 (nuclear factor of kappa light polypeptide gene enhancer in B cells 1, p105): involved in, ISO
